# abnormal neuroanatomy (part 4 of 4)

Organism: Drosophila melanogaster
Source: FlyBase phenotype annotations (phenotypic class, or the anatomical structure affected)
Aspect: phenotypic class

Phenotype that is any abnormality in the anatomy of the nervous system (FBbt:00005093). 'nervous system' is defined as: 'All the nerve centers and nerve fibers in the central, visceral and peripheral nervous systems.'

Genes whose perturbation gives this phenotype, continued:
- S6k: S6k<l-1> (somatic clone) PMID:19875983
- S6kII: S6kII<ign-Δ58-1> (third instar larval stage) PMID:19160443; S6kII<ign-Δ24-3> (third instar larval stage) PMID:19160443; S6kII<UAS.cRa> (larval stage) PMID:19160443; 2 more
- S6KL: S6KL<140> PMID:25748449
- salm: salm<3> (embryonic stage) PMID:18077143
- Sar1: Sar1<11-3-63> (pupal stage, somatic clone) PMID:29769219; Sar1<11-3-63> (prepupal stage P1, somatic clone) PMID:29769219; Sar1<11-3-63> PMID:17719548; 1 more
- Sarm (Sterile alpha and Armadillo motif): Sarm<896> (somatic clone, conditional) PMID:24958874; Sarm<ARM-SAM> (larval stage) PMID:38099151
- sas (stranded at second): sas<15> (embryonic stage 16) PMID:23764287
- sav: sav<3> (adult stage, progressive, somatic clone) PMID:21278706; sav<3> (embryonic stage) PMID:26592338; sav<3> (embryonic stage, maternal effect) PMID:26592338; 1 more
- sax: sax<unspecified> PMID:15046722
- SCAR: SCAR<k13811> PMID:15385157; SCAR<k13811> (embryonic stage, germline clone) PMID:21726548; SCAR<unspecified> (third instar larval stage) PMID:21900504; 3 more
- scat: scat<1> (larval stage) PMID:32747448
- scb: scb<unspecified> PMID:12040052; scb<Vol-3> (larval stage) PMID:10995831; scb<Vol-4> (larval stage) PMID:10995831
- Sce: Sce<1> (somatic clone, third instar larval stage) PMID:27381228; Sce<08C065> PMID:26092715; Sce<I48A.gen> (embryonic stage, maternal effect) PMID:26178786
- Scm (Sex comb on midleg): Scm<12C011> PMID:26092715; Scm<unspecified> PMID:17164414
- scnt: scnt<1> (larval stage) PMID:16415365
- scrib: scrib<unspecified> (somatic clone) PMID:16150723; scrib<1> PMID:12151526; scrib<1> (somatic clone, third instar larval stage) PMID:28619817; 1 more
- scrt: scrt<jo11> (adult stage, somatic clone - tissue specific) PMID:39154080
- sd: sd<9> PMID:23389965
- sd-2: sd-2<16> (somatic clone) PMID:14504225
- sd-9: sd-9<28> (somatic clone) PMID:14504225
- Sdc: Sdc<10608> PMID:15043815; Sdc<97> PMID:14761655; Sdc<KG06163> PMID:15043815; 6 more
- sdk: sdk<MB05054> PMID:29361567
- Sec15: Sec15<2> (somatic clone) PMID:15848801; Sec15<1> (somatic clone) PMID:15848801
- Sec23: Sec23<8-2-55> PMID:17719548
- Sec5: Sec5<E10> (somatic clone, third instar larval stage) PMID:26483382
- Sec6: Sec6<20> (larval stage, somatic clone) PMID:26483382; Sec6<Ex15> (somatic clone, third instar larval stage) PMID:26483382
- Sec71: Sec71<Ex11> (pupal stage, somatic clone) PMID:28420712
- Sec8: Sec8<KG02723> PMID:16351720
- sei: sei<1> (temperature conditional) PMID:19822673; sei<1> PMID:21106821; sei<2> PMID:21106821; 4 more
- Sema1a (Semaphorin 1a): Sema1a<k13702> (somatic clone) PMID:17254975; Sema1a<k13702> (recessive) PMID:9491983; Sema1a<k13702> (adult stage, cell non-autonomous, somatic clone) PMID:17224402; 11 more
- Sema2a: Sema2a<03474> PMID:17109838; Sema2a<03021> PMID:17109838; Sema2a<ex59> PMID:17109838
- Sema2b: Sema2b<f02042> PMID:23719164; Sema2b<f02042> (third instar larval stage) PMID:26853303
- Sema5c: Sema5c<BG01245> (adult stage) PMID:17435226
- sens: sens<E58> PMID:16547170; sens<E2> (pupal stage, somatic clone) PMID:31175213; sens<E2> (larval stage, somatic clone) PMID:31175213
- sens-2: sens-2<js2> (larval stage) PMID:38996053; sens-2<js4> (larval stage) PMID:38996053; sens-2<js3> (larval stage) PMID:38996053; 1 more
- seq: seq<22> PMID:11709187; seq<03FH> PMID:26092715; seq<A436> (somatic clone, third instar larval stage) PMID:18516287; 5 more
- Ser: Ser<rev5-5> (recessive) PMID:2125287
- SERCA: SERCA<Kum170> (dominant, third instar larval stage) PMID:25451193
- sesB: sesB<1> PMID:15281071; sesB<1> PMID:16421301
- Set8: Set8<20> PMID:17227890
- sev: sev<unspecified> (adult stage) PMID:27226322; sev<4> PMID:24462039; sev<14> (larval stage) PMID:31175213; 3 more
- Sgf11: Sgf11<e01308> PMID:18188155
- sgg: sgg<10> (larval stage) PMID:16949836; sgg<J11> (somatic clone) PMID:26234214
- Sgt1: Sgt1<s2383> PMID:22248825
- shakB: shakB<2> PMID:9987990; shakB<3> PMID:8807527; shakB<2> PMID:8807527; 2 more
- Shawn: Shawn<1> (adult stage, somatic clone) PMID:26865615; Shawn<2> (adult stage, somatic clone) PMID:26865615
- shep: shep<BG00836> (pharate adult stage, recessive) PMID:30630880
- shg: shg<1> (late third instar larval stage, somatic clone) PMID:25074684
- shi: shi<1> PMID:9547232; shi<1> (pupal stage) PMID:31371377; shi<1> (heat sensitive) PMID:8060617; 6 more
- shn: shn<1> PMID:12117808; shn<k00401> PMID:12117808; shn<k04412> PMID:12117808
- shot: shot<el3> (embryonic stage, recessive) PMID:9832556; shot<3> (somatic clone) PMID:12571111; shot<8> (somatic clone) PMID:12571111; 13 more
- shrb: shrb<4> (cell autonomous, pupal stage, somatic clone) PMID:25676218; shrb<4> (embryonic stage) PMID:16713958; shrb<G5> (P-stage, somatic clone) PMID:25158855
- shv: shv<1> (third instar larval stage) PMID:28219985
- SiaT: Siat<S23> (larval stage) PMID:20445073; Siat<L22> (larval stage) PMID:20445073
- sicily: sicily<E> (adult stage, progressive, somatic clone) PMID:28965825
- sick: Nav<Δ> PMID:25411210; Nav<Δ> (somatic clone) PMID:25411210
- side (sidestep): side<H143>; side<C137> PMID:16971470; side<P45>
- side-IV (sidestep IV): side-IV<Δ4-1> PMID:38381608
- side-VII: side-VII<Δ3-4-1> PMID:38381608
- sim: sim<2> (embryonic stage) PMID:20223758; sim<J1-47> (heat sensitive) PMID:12221007; sim<7> PMID:3345559; 10 more
- Sin1: Sin1<e03756> (third instar larval stage) PMID:22243747; Sin1<e03756> (cell autonomous, somatic clone) PMID:19875983; Sin1<e03756> PMID:19875983
- sip2: sip2<7> (larval stage) PMID:30726162
- SkpA (SKP1-related A): SkpA<1> (somatic clone, third instar larval stage) PMID:24068890; SkpA<1> (pupal stage, somatic clone) PMID:24068890; SkpA<GD65> (larval stage, maternal effect) PMID:24948796
- sky: sky<2> (progressive, somatic clone) PMID:25422373
- sli: sli<2> PMID:12040052; sli<2> PMID:11719202; sli<k04807b>; 28 more
- Slik: Slik<1> (adult stage) PMID:31371377; Slik<1> (pupal stage, somatic clone) PMID:31371377
- slmb: slmb<2> (pupal stage, somatic clone) PMID:24068890; slmb<00295> PMID:16880123; slmb<8> (pupal stage, somatic clone) PMID:24068890; 2 more
- slo (slowpoke): slo<1> (heat sensitive) PMID:21106821; slo<1> (recessive, third instar larval stage) PMID:25359729; slo<MB11481> (recessive, third instar larval stage) PMID:25359729; 3 more
- sm: sm<05338> PMID:15676023
- SMC1: SMC1<exc46> (somatic clone) PMID:18267091; SMC1<LL01162> (somatic clone) PMID:18267091
- Smn: Smn<E33> (adult stage) PMID:17353360; Smn<f01109> (third instar larval stage) PMID:18791638; Smn<Δ> (larval stage, progressive) PMID:33154379
- Smox: Smox<unspecified> (embryonic stage, germline clone) PMID:17119021; Smox<MB388> (embryonic stage) PMID:17119022; Smox<F4> (somatic clone) PMID:24462039; 4 more
- Sms: Sms<e00382> (adult stage) PMID:29097652
- sn: sn<X2> PMID:40553926; sn<3> (larval stage) PMID:35476974; sn<28> PMID:40553926; 2 more
- sna: sna<18> PMID:16547170
- Snap25 (Synaptosomal-associated protein 25kDa): Snap25<ts>
- SNF4Agamma: SNF4Aγ<loe> (third instar larval stage) PMID:22266106; SNF4Aγ<loe> PMID:22970217; SNF4Aγ<loe> (adult stage) PMID:22266106
- sni (sniffer): sni<1> PMID:15120069; sni<1> (adult stage, progressive) PMID:22227001; sni<unspecified> (progressive) PMID:18243716
- Snr1: Snr1<01319> (recessive) PMID:21284845
- snRNA:U12: snRNA:U12<Δ> (larval stage) PMID:33154379
- snRNA:U6atac: snRNA:U6atac<Δ> (larval stage) PMID:33154379
- so: so<3> PMID:17070515; so<mda> PMID:11880353; so<1> PMID:8276996; 2 more
- Sod2: Sod2<bwd> (dominant, third instar larval stage) PMID:22950046
- sog: sog<supersog1.hs> PMID:12117808
- sol: sol<1> (recessive) PMID:8276996
- Sos: Sos<e2H> (embryonic stage 17) PMID:20147552
- Sox14 (Sox box protein 14): Sox14<Δ13> PMID:19881505; Sox14<Δ13> (pupal stage, somatic clone) PMID:24068890; Sox14<Δ15> (somatic clone) PMID:19881505
- SoxN: SoxN<unspecified> PMID:12183372; SoxN<GA1192> PMID:12183372; SoxN<U6-35> PMID:12183374; 1 more
- spartin: spartin<1> (third instar larval stage) PMID:23439121
- spas: spas<5.75> PMID:21705760; spas<5.75> PMID:18093520
- Spc105R: Spc105R<IR8> (embryonic stage, recessive) PMID:23979936; Spc105R<3C157> (embryonic stage, recessive) PMID:23979936
- spdo: spdo<27> (somatic clone) PMID:23185131; spdo<G104> (recessive, somatic clone) PMID:22474327; spdo<G104> (embryonic stage) PMID:22241838; 3 more
- spg (sponge): spg<2> (embryonic stage) PMID:21283588
- spi: spi<1> (embryonic stage) PMID:12967983; spi<2> (embryonic stage) PMID:11269504; spi<GR883> PMID:1644292; 2 more
- spict: spict<mut> PMID:17220882
- spin: spin<EP822> (recessive) PMID:11816024; spin<Δ2b> (dominant) PMID:12408844; spin<EP822> (dominant) PMID:12408844; 6 more
- spn-F: spn-F<2> (pupal stage) PMID:26540204
- Spt-I: Spt-I<P1> (adult stage, somatic clone) PMID:30778062
- spt4: spt4<Δ> (adult stage, somatic clone) PMID:39445331
- Spt5: Spt5<Δ> (adult stage, somatic clone) PMID:39445331
- spz: spz<2> PMID:19018662
- spz3: spz3<EY06670> (first instar larval stage, recessive) PMID:29138279
- sqh: sqh<AX3> (recessive, somatic clone) PMID:11672527
- sqz: sqz<ie> (somatic clone) PMID:17276922; sqz<02102> (embryonic stage) PMID:18948419; sqz<ie> (embryonic stage) PMID:18948419
- Src42A: Src42A<E1> PMID:23283343
- Src64B: Src64B<PI> PMID:14608664
- SREBP: SREBP<189> (adult stage, somatic clone) PMID:32175842
- sro: sro<unspecified> (embryonic stage) PMID:10328928
- srp (serpent): srp<neo45> PMID:12810602
- Srpk79D: Srpk79D<VN100> (recessive) PMID:19851455
- ss: ss<134> (somatic clone) PMID:17015425; ss<D115.7> (somatic clone) PMID:17015425; ss<transgene6> (adult stage) PMID:27226322; 2 more
- ssh: ssh<1-63> PMID:25411210; ssh<1-63> (somatic clone) PMID:15572110; ssh<1-11> (somatic clone) PMID:15572110
- stai: stai<KO> (P-stage, somatic clone) PMID:34338441; stai<SK7> (P-stage, somatic clone) PMID:34338441; stai<B200> (third instar larval stage) PMID:23840848; 1 more
- stan: stan<E59> (adult stage, somatic clone) PMID:21317905; stan<E59> (somatic clone) PMID:17350579; stan<E59> (somatic clone) PMID:12050135; 9 more
- stau: stau<1> (third instar larval stage) PMID:35394012
- sti: sti<12C001> PMID:26092715
- stj: stj<DD106> (embryonic stage) PMID:19820706; stj<DD131> (embryonic stage) PMID:19820706; stj<DD196> (embryonic stage) PMID:19820706; 2 more
- stnA: stnA<7> (larval stage) PMID:9822725; stnA<15> PMID:9822725
- Strica (Ser/Thr-rich caspase): Strica<4> (adult stage) PMID:23784845
- Strip: Strip<dogi> (somatic clone) PMID:25312435; Strip<dogi> (adult stage, somatic clone) PMID:26644129
- stum: stum<204> (adult stage) PMID:24626929
- stumps: stumps<09904b> (embryonic stage, somatic clone) PMID:25033182
- sty: sty<Δ5> (recessive) PMID:10226010
- Su(H): Su(H)<del47> (somatic clone) PMID:23185131
- Su(z)12: Su(z)12<4> (somatic clone) PMID:17437999; Su(z)12<2> PMID:17437999; Su(z)12<5> PMID:17437999; 1 more
- Sumo: Sumo<ex77> PMID:22699913
- Surf6: Surf6<12C004> PMID:26092715
- Svip: Svip<KO> (adult stage, progressive) PMID:33479240
- svp: svp<11C115> PMID:26092715; svp<sd-22> (somatic clone) PMID:14504225; svp<1> PMID:20732418
- sw: sw<1> (temperature conditional) PMID:26490864
- sws: sws<1> PMID:15772346; sws<1> (adult stage) PMID:31780887; sws<1> (adult stage) PMID:22227001; 7 more
- sxc: sxc<H537A> (dominant, larval stage) PMID:35500025; sxc<L283F> (larval stage) PMID:35500025; sxc<A348T> (larval stage) PMID:35500025; 2 more
- syd: syd<unspecified> PMID:16378756
- Synd: Synd<661T> (adult stage, recessive, somatic clone) PMID:31371377; Synd<661T> (pupal stage, recessive, somatic clone) PMID:31371377; Synd<661T> (adult stage) PMID:31371377
- Syngr (Synaptogyrin): Syngr<1> PMID:23238721
- Synj: Synj<+tKa> (larval stage) PMID:19805187; Synj<R258Q> (adult stage) PMID:40178224; Synj<2> (somatic clone) PMID:14622578; 1 more
- Syp: Syp<e00286> (third instar larval stage) PMID:25171887; Syp<e00286> (third instar larval stage) PMID:25171822
- Syt1: Syt1<AD4> PMID:16546084
- Syt4: Syt4<BA1> (recessive, third instar larval stage) PMID:27223326; Syt4<BA1> PMID:16272123
- Syx17: Syx17<unspecified> PMID:25481477
- Syx18 (Syntaxin 18): Syx18<ex6> (larval stage) PMID:17267557
- Syx1A: Syx1A<Δ229> (embryonic stage, recessive) PMID:7546745; Syx1A<3-69> PMID:9728921; Syx1A<Δ229> (embryonic stage) PMID:8978057
- Syx4: Syx4<73> (recessive, third instar larval stage) PMID:27223326; Syx4<48> (third instar larval stage) PMID:27223326
- Syx7: Syx7<1> (P-stage, somatic clone) PMID:25158855
- Tace: Tace<19> (embryonic stage) PMID:36476876; Tace<1> (adult stage, progressive) PMID:32715522
- tai: tai<D61> (somatic clone, third instar larval stage) PMID:18516287
- Tak1: Tak1<2> (third instar larval stage) PMID:30344041; Tak1<179> (third instar larval stage) PMID:30344041
- Tango1: Tango1<js1> (larval stage) PMID:38996053
- Tao: Tao<EP1455> (adult stage) PMID:21248138
- tap: tap<Gal4> (P-stage, dominant) PMID:27385016; tap<Gal4> (adult stage, dominant) PMID:27385016; tap<Gal4> (adult stage, somatic clone) PMID:27385016
- Tbcb: Tbcb<1> (cell autonomous, somatic clone) PMID:25653356
- Tbcd: Tbcd<1> (cell autonomous, dominant, somatic clone) PMID:25653356; Tbcd<1> (somatic clone) PMID:27666374; Tbcd<1> (cell autonomous, somatic clone) PMID:25653356; 1 more
- Tbce: Tbce<Z0241> (embryonic stage) PMID:19297412; Tbce<LH15> (embryonic stage) PMID:19297412
- Tbh: Tbh<nM18> (adult stage) PMID:24852170
- Tbp: Tbp<sI10> (dominant, progressive) PMID:25104854
- TBPH: TBPH<Q367X> (recessive, third instar larval stage) PMID:19781077; TBPH<ex26> (third instar larval stage) PMID:21673800; TBPH<Q367X> (cell autonomous, somatic clone, third instar larval stage) PMID:19781077; 5 more
- tefu: tefu<atm-8> (adult stage, progressive) PMID:22355133
- Ten-a: Ten-a<900> PMID:23437330; Ten-a<cbd-2254> PMID:23437330; Ten-a<cbd-KS171> PMID:23437330; 2 more
- Ten-m: Ten-m<Δ525> (embryonic stage) PMID:21857973; Ten-m<628> (embryonic stage) PMID:21857973; Ten-m<CB04632> (embryonic stage) PMID:21857973; 3 more
- Tet: Tet<null> (larval stage) PMID:26816380
- tey: tey<5053A> (embryonic stage) PMID:20504957
- tgo: tgo<A1-42> PMID:21213301; tgo<3> PMID:15818484; tgo<C8> PMID:21213301
- Thor: Thor<2> (adult stage) PMID:19684592
- ths: ths<759> (embryonic stage) PMID:25033182
- Tig: Tig<x> PMID:12040052
- tilB: tilB<2> (adult stage) PMID:20215474
- tim: tim<01> PMID:17443798; tim<04> PMID:17443798; tim<03> PMID:17443798
- tin: tin<346> PMID:26092715; tin<EC40> PMID:11959822
- tipE: tipE<unspecified> (recessive, heat sensitive) PMID:8613752
- tko: tko<3> (adult stage, somatic clone) PMID:17529987
- tkv (thickveins): tkv<unspecified> PMID:15046722
- Tl: Tl<Mhc.PR> (embryonic stage) PMID:20504957; Tl<Mhc.PR> PMID:9108372; Tl<Mhc.PR> PMID:10366624; 2 more
- tll: tll<l49> PMID:17070515; tll<l49> (somatic clone) PMID:19084514; tll<1> (somatic clone) PMID:19084514
- Tm1: Tm1<gs1> (third instar larval stage) PMID:24951879; Tm1<S130510> PMID:12867499; Tm1<el4> PMID:12867499; 1 more
- tn: tn<ΔA> (third instar larval stage) PMID:32223900
- tok: tok<1> (embryonic stage, recessive) PMID:32994163; tok<Δ2-41> (larval stage) PMID:17119021; tok<Δ2-41> (embryonic stage) PMID:32994163; 1 more
- Toll-6: Toll-6<ex13> (adult stage) PMID:25741726; Toll-6<ex13> (adult stage, somatic clone) PMID:25741726
- Top2 (Topoisomerase 2): Top2<unspecified> (somatic clone) PMID:18267091
- Top3beta: Top3β<26> (third instar larval stage) PMID:23912945
- Torsin: Torsin<KO13> (third instar larval stage) PMID:22022556; Torsin<KO78> (third instar larval stage) PMID:23583177
- toy: toy<hdl> PMID:19901536
- Tpi: Tpi<sgk-1> PMID:16980388
- tra: tra<hs.PM> PMID:9023356; tra<1> (adult stage, female) PMID:18786359; tra<1> PMID:16753560
- trc: trc<unspecified> PMID:17164414
- Tre1: Tre1<Δ10> (embryonic stage) PMID:22178499; Tre1<attP> (larval stage) PMID:38096817; Tre1<attP> (adult stage) PMID:38096817; 1 more
- Treh: Treh<41> (third instar larval stage) PMID:25003205; Treh<18> (third instar larval stage) PMID:25003205
- trh: trh<10512> (embryonic stage) PMID:11500838
- Trhn: Trhn<c01440> (larval stage) PMID:20714156
- Trim9: Trim9<15> (third instar larval stage) PMID:22084112; Trim9<f00152> (third instar larval stage) PMID:22084112; Trim9<NP4638> (third instar larval stage) PMID:22084112; 9 more
- trio: trio<1> (adult stage, somatic clone) PMID:23238725; trio<3> (adult stage, somatic clone) PMID:23238725; trio<S137203> PMID:20510858; 4 more
- trn: trn<S064117> (recessive) PMID:18817735; trn<28.4> (recessive) PMID:18817735; trn<28.4> (somatic clone) PMID:19915565
- trol: trol<null> (embryonic stage) PMID:23028146; trol<8> (embryonic stage) PMID:23028146; trol<8> (larval stage) PMID:28760813; 3 more
- trp: trp<Δ1272> PMID:16301334; trp<14> PMID:16301334; trp<9> PMID:16301334; 1 more
- Trpml: Trpml<2> (third instar larval stage) PMID:26387958; Trpml<1> (third instar larval stage) PMID:26387958
- TrpRS: TrpRS<4> (adult stage, somatic clone) PMID:17529987
- trx: trx<unspecified> (larval stage, somatic clone) PMID:25285447; trx<Z11> (larval stage, somatic clone) PMID:25285447
- Tsc1: Tsc1<1A2> (adult stage, somatic clone) PMID:32175842; Tsc1<Q87X> (adult stage, somatic clone) PMID:32175842
- Tsen54 (tRNA splicing endonuclease subunit 54): Tsen54<e02731> (third instar larval stage) PMID:35132432; Tsen54<MI03405> (third instar larval stage) PMID:35132432
- tsr: tsr<N121> (somatic clone) PMID:15572110; tsr<LL02200> (somatic clone) PMID:18267091; tsr<N96A> (somatic clone) PMID:15572110; 3 more
- Ttd14: Ttd14<P75L> (adult stage, progressive, somatic clone) PMID:26509977
- ttk: ttk<03A> PMID:16547170; ttk<rM730> PMID:11743021; ttk<1e11> (embryonic stage 15) PMID:15108815
- ttv: ttv<63> (cell non-autonomous, somatic clone, third instar larval stage) PMID:28874572; ttv<00681b> PMID:11301252; ttv<05282> PMID:11301252
- tum: tum<32a-20> (embryonic stage, recessive) PMID:23979936
- tup: tup<isl-1> (embryonic stage, recessive) PMID:9115734; tup<1> PMID:17276922; tup<isl-1> (dominant) PMID:15469973; 1 more
- tutl: tutl<01085> PMID:19686588; tutl<23> PMID:19783736; tutl<23> PMID:24174674; 4 more
- twf: twf<EP3701> PMID:20410372; twf<110> PMID:20410372; twf<102> PMID:20410372
- Uba1: Uba1<s3484> (pupal stage) PMID:16210248; Uba1<s3484> (somatic clone) PMID:12818174; Uba1<LL03617> (somatic clone) PMID:18267091
- Ubc10 (Ubiquitin conjugating enzyme 10): Ubc10<BG00902> (somatic clone) PMID:12818174
- Ubc2: Ubc2<k13206> (somatic clone) PMID:12818174
- Ube3a: Ube3a<Δ15-8> PMID:18996915; Ube3a<Δ3-8> PMID:18996915; Ube3a<unspecified> (adult stage, recessive) PMID:25935478; 1 more
- Ubqn: Ubqn<1> (prepupal stage P4) PMID:30804504; Ubqn<1> (adult stage, progressive, somatic clone) PMID:30804504
- Ubx: Ubx<6.28> (first instar larval stage) PMID:23633511; Ubx<pbx-1> PMID:8394720; Ubx<bx-3> PMID:8394720
- UGP: Ugp<f03515> (dominant, larval stage) PMID:27466186
- unc-104: unc-104<170> (pupal stage P5, somatic clone) PMID:30142146; unc-104<102> PMID:17643120; unc-104<52> PMID:17643120; 12 more
- Unc-115a: Unc-115a<KG03651> (embryonic stage) PMID:17505850; Unc-115a<KG03651> (third instar larval stage) PMID:17505850
- unc-13: unc-13<unspecified> PMID:11516399
- unc-4: unc-4<null> (adult stage, somatic clone) PMID:32216875; unc-4<DBD> (adult stage) PMID:32216875
- unc-5: unc-5<6>; unc-5<8> PMID:24560702; unc-5<1>; 4 more
- usp: usp<3> (pupal stage) PMID:16210248; usp<3> (pupal stage, somatic clone - Minute background) PMID:30637539; usp<3> PMID:15084281; 3 more
- Uvrag: Uvrag<LL03097> (pupal stage, somatic clone) PMID:25458013; Uvrag<B21> (pupal stage, somatic clone) PMID:25458013; Uvrag<LL03097> (adult stage, somatic clone) PMID:31068592; 2 more
- vam: vam<KS74> PMID:3090215; vam<KS74>
- Vang: Vang<stbm-6> (P-stage) PMID:33113378
- vap: vap<KS67> (adult stage) PMID:22266106; vap<2> PMID:24816559
- Vap33: Vap33<Δ31> (adult stage, somatic clone) PMID:33548103; Vap33<Δ166> (third instar larval stage) PMID:18523548; Vap33<G0231> (larval stage) PMID:28846707; 4 more
- vari: vari<327> (embryonic stage) PMID:28894005
- Vav (Vav guanine nucleotide exchange factor): Vav<3> (embryonic stage 17) PMID:20147552; Vav<1> (embryonic stage 17) PMID:20147552; Vav<G0147> (embryonic stage 17) PMID:20147552; 1 more
- veli: veli<66> PMID:20427642
- velo: velo<LL05209> (somatic clone) PMID:22699913; velo<LL05207> (somatic clone) PMID:22699913; velo<e01260> (somatic clone) PMID:22699913
- Vha100-1: Vha100-1<4> (conditional) PMID:20513768
- Vha44: Vha44<KG00915> (adult stage, somatic clone) PMID:29742016
- Vha68-1: Vha68-1<1> (adult stage, somatic clone) PMID:29742016
- Vha68-2: Vha68-2<R6> (adult stage, somatic clone) PMID:29742016; Vha68-2<s4214> (adult stage, somatic clone) PMID:29742016; Vha68-2<EP2364> (adult stage, somatic clone) PMID:29742016
- VhaAC39-1: VhaAC39-1<FY38> (adult stage, somatic clone) PMID:29742016; VhaAC39-1<FZ29> (adult stage, somatic clone) PMID:29742016
- VhaSFD: VhaSFD<EY04644> (adult stage, somatic clone) PMID:29742016
- vkg: vkg<js1> (larval stage) PMID:38996053
- vn: vn<L6> (embryonic stage) PMID:12967983
- vnd: vnd<S1> PMID:2114885; vnd<D38> PMID:11874912; vnd<5> PMID:6411520; 3 more
- Vps13: Vps13<c03628> (adult stage, recessive) PMID:28107480
- Vps15: Vps15<5> (adult stage, somatic clone) PMID:25458013
- Vps28: Vps28<B9> (P-stage, somatic clone) PMID:25158855; Vps28<B9> (cell autonomous, pupal stage, somatic clone) PMID:25676218
- Vps29: Vps29<1> (larval stage) PMID:32286230
- Vps35: Vps35<MH20> (dominant, third instar larval stage) PMID:28482024; Vps35<1> (larval stage, somatic clone) PMID:30176986; Vps35<E42> (larval stage) PMID:30176986; 1 more
- Vsx1: Vsx1<GE8147> (pharate adult stage) PMID:18723351; Vsx1<A23> (pharate adult stage) PMID:18723351
- vvl: vvl<GA3> PMID:12702660; vvl<unspecified> PMID:12702660; vvl<H599> PMID:12702660; 2 more
- wako: wako<1> (recessive) PMID:8513498; wako<2> (recessive) PMID:8513498
- WASp (WASp): WASp<1> PMID:14980202
- wcy: wcy<A> (adult stage, progressive, somatic clone) PMID:26812014; wcy<C> (adult stage, progressive, somatic clone) PMID:26812014; wcy<A> (adult stage, somatic clone) PMID:26812014; 1 more
- wdb: wdb<14> (somatic clone) PMID:36452406
- wfs1: wfs1<MI14041> (adult stage, progressive) PMID:29357349
- wg (wingless): wg<l-17> (embryonic stage) PMID:19088087; wg<1> (larval stage) PMID:30355446; wg<l-12> (third instar larval stage) PMID:23054837; 1 more
- wgn: wgn<22> (third instar larval stage) PMID:23544124; wgn<e00637> (third instar larval stage) PMID:23544124; wgn<22> (somatic clone, third instar larval stage) PMID:23544124; 1 more
- wit: wit<A12> (larval stage, somatic clone) PMID:39137988; wit<B11> PMID:26092715
- wkp: wkp<1> (somatic clone) PMID:12571111
- wls: wls<evi-2> (larval stage) PMID:30355446
- Wnk (Wnk kinase): Wnk<G1286> (somatic clone, third instar larval stage) PMID:18516287; Wnk<F1183> (somatic clone, third instar larval stage) PMID:18516287; Wnk<D482> (somatic clone, third instar larval stage) PMID:18516287; 3 more
- Wnt10: Wnt10<1F> (P-stage) PMID:33113378
- Wnt2 (Wnt oncogene analog 2): Wnt2<O> (dominant) PMID:17032066
- Wnt4: Wnt4<P23> PMID:16369482
- Wnt5 (Wnt oncogene analog 5): Wnt5<400> (adult stage, somatic clone) PMID:17934456; Wnt5<400> PMID:17032066; Wnt5<D7> PMID:19369566; 6 more
- wor: wor<js1> (larval stage) PMID:38996053; wor<1> PMID:15366015; wor<1> PMID:16547170; 1 more
- wrd: wrd<104> (larval stage, recessive) PMID:16957085
- wts: wts<x1> PMID:21596138; wts<x1> PMID:16906135; wts<P1> PMID:16906135; 5 more
- wun: wun<k09507>
- Xe7: Xe7<J1828> (somatic clone, third instar larval stage) PMID:18516287
- xit: xit<A> (P-stage) PMID:39191750
- Xport-A: Xport-A<1> (adult stage) PMID:26456832
- Xport-B: Xport-B<ΔB> (adult stage) PMID:26456832
- yata: yata<KE2.1> (adult stage) PMID:19209226
- Yif1: Yif1<10-46> (pupal stage, somatic clone) PMID:29769219; Yif1<Δ56> (pupal stage, somatic clone) PMID:29769219; Yif1<Δ25> (pupal stage, somatic clone) PMID:29769219; 1 more
- Yip1d1: Yip1d1<1-21> (somatic clone, wandering third instar larval stage) PMID:29769219; Yip1d1<2-20> (pupal stage, somatic clone) PMID:29769219; Yip1d1<1-21> (pupal stage, somatic clone) PMID:29769219; 1 more
- YME1L: YME1L<del> (progressive) PMID:26160069
- zfh1: zfh1<5> PMID:16458285; zfh1<75.26> PMID:16458285
- Zif: Zif<1L15> (somatic clone) PMID:21074726; Zif<2L497> (somatic clone) PMID:21074726; Zif<2L745> (somatic clone) PMID:21074726
- zip: zip<1> (dominant, larval stage) PMID:41325493
- zld: zld<G0353> PMID:16525017

Identifier: FBcv:0000435
Synonyms: neuroanatomy defective
Parent terms: is a phenotype
